GO0017147 wnt protein binding
Homo sapiens, miEAA, miRWalk GO mature

microRNAs (37):
- hsa-let-7c-5p
- hsa-let-7f-5p
- hsa-miR-101-3p
- hsa-miR-124-3p
- hsa-miR-125b-5p
- hsa-miR-145-5p
- hsa-miR-148b-3p
- hsa-miR-149-5p
- hsa-miR-17-5p
- hsa-miR-192-5p
- hsa-miR-193b-3p
- hsa-miR-19b-3p
- hsa-miR-204-5p
- hsa-miR-215-5p
- hsa-miR-218-5p
- hsa-miR-221-3p
- hsa-miR-24-3p
- hsa-miR-26a-5p
- hsa-miR-26b-5p
- hsa-miR-29a-3p
- hsa-miR-30b-5p
- hsa-mir-31
- hsa-miR-31-5p
- hsa-miR-324-5p
- hsa-miR-326
- hsa-miR-331-3p
- hsa-miR-335-5p
- hsa-miR-338-3p
- hsa-miR-374b-5p
- hsa-miR-375-3p
- hsa-miR-628-3p
- hsa-miR-7-5p
- hsa-miR-744-5p
- hsa-miR-92a-3p
- hsa-miR-940
- hsa-miR-96-5p
- hsa-miR-98-5p
